Gene set: entrainment of circadian clock by photoperiod (GO:0043153)
Species: Drosophila melanogaster
Database: FlyEnrichr library GO Biological Process 2018
Set type: genes annotated to a Gene Ontology biological process

Genes (11):
cry jet hid Pdf norpA per gl Plc21C Rh5 Rh6 Rh7
